Gene list: tho complex
Species: Homo sapiens
Database: Harmonizome dataset GO Cellular Component Annotations 2015
Description: The THO complex is a nuclear complex that is required for transcription elongation through genes containing tandemly repeated DNA sequences. The THO complex is also part of the TREX (TRanscription EXport) complex that is involved in coupling transcription to export of mRNAs to the cytoplasm. In S. cerevisiae, it is composed of four subunits: Hpr1p, Tho2p, Thp1p, and Mft1p, while the human complex is composed of 7 subunits. (Gene Ontology, GO_0000347)
Link: http://amigo.geneontology.org/amigo/term/GO:0000347
Set type: cellular component

Genes (6):
- THOC1 (THO complex subunit 1)
- THOC2 (THO complex subunit 2)
- THOC3 (THO complex subunit 3)
- THOC5 (THO complex subunit 5)
- THOC6 (THO complex subunit 6)
- THOC7 (THO complex subunit 7)
